Labor Pain
Homo sapiens, DisGeNET, all sources

UMLS: C0474368
Class: Sign or Symptom

Score below 0.1, mostly text-mined (12):
ADRB2 CRK MAPK14 GCH1 LEP OPRM1 MAPK1 AIMP2 GRAP2 AHSA1 RNF19A POLDIP2
